Gene list: PMC3103499__F3
Species: Homo sapiens
Database: Harmonizome dataset PFOCR Pathway Figure Associations 2023
Description: Computational Identification of Transcriptional Regulators in Human Endotoxemia (Pathway Figure Optical Character Recognition, )
Study: PMC3103499
Link: https://pfocr.wikipathways.org/figures/PMC3103499__F3.html
Set type: pathway

Genes (22):
- ACLY (ATP citrate lyase)
- CASP10 (caspase 10)
- CCL20 (C-C motif chemokine ligand 20)
- CFLAR (CASP8 and FADD like apoptosis regulator)
- CSF3R (colony stimulating factor 3 receptor)
- CXCL2 (C-X-C motif chemokine ligand 2)
- FAS (Fas cell surface death receptor)
- GLO1 (glyoxalase I)
- IDH3A (isocitrate dehydrogenase (NAD(+)) 3 catalytic subunit alpha)
- INHBB (inhibin subunit beta B)
- IRAK3 (interleukin 1 receptor associated kinase 3)
- MDH1 (malate dehydrogenase 1)
- MDH2 (malate dehydrogenase 2)
- MZF1 (myeloid zinc finger 1)
- NFKB1 (nuclear factor kappa B subunit 1)
- NFKB2 (nuclear factor kappa B subunit 2)
- PDHB (pyruvate dehydrogenase E1 subunit beta)
- RELA (RELA proto-oncogene, NF-kB subunit)
- STAT2 (signal transducer and activator of transcription 2)
- TNF (tumor necrosis factor)
- TNFRSF10C (TNF receptor superfamily member 10c)
- TRA (T cell receptor alpha locus)
